Organism: Homo sapiens
Source: ChEA3 tissue library, lung
Content: genes co-expressed with the factor in samples of this tissue

Co-expressed genes (300):
SKIC3, HOXB4, TCF12, SACS, TRO, SMAD5, SNAI2, RBFOX2, MIB1, ZKSCAN2, APPBP2, TP53BP1, EXTL2, FAT4, PHB2, LNP1, TTC3, ADAMTS6, ZNF627, ZZZ3, CNTN3, MAGED4, DYNC1I2, DNAJC13, PRSS35,
ZNF112, ZNF730, SLF2, ZNF221, APC, AC104389.1, PCDH18, STAG1, TET1, IFT80, SCAF8, HNRNPA1P12, ZNF354C, HBZ, TNFRSF19, ZNF214, CTTNBP2, CUL7, SPECC1L, PCDHGB3, PKN2, MAP4K3, ZFYVE9, HNRNPLP2, RP11-508N12.3,
H2BC8, LRCH2, CRYBG3, VCAN, UST, DSEL, FAT1, ANKRD50, HOXA2, MICU3, PDGFRA, CDK6, PTPRK, RNF169, POLH, CLMP, COL6A3, ZNF300, LRRC17, ALS2, MAGED4B, TNKS, POLR2B, DDR2, KIRREL1,
KDM5B, DBN1, RANBP2, ROR2, HECTD2, SIX4, S1PR3, SMARCAD1, WDR36, TCAF1, GNL3, PIEZO2, TLN2, RP11-540D14.8, PCDHGA7, EVC, RANBP1, NOTCH2, CCAR1, GTF3C1, FBN1, PTK7, ZNF462, FAP, LRRC40,
UBE4B, ZMYM4, LARS2, GPX8, IGF2BP3, SLC16A1, COL3A1, ADGRB3, RPS8, SUGP1, PCDHGB4, RP1-261G23.4, TCEAL7, RP1-34B20.21, ERCC6L2, FREM2, MCC, CCDC8, MARCKS, ZNF451, CSRNP3, MED23, GPRASP2, LTN1, SAMTOR,
PLPPR4, OLFML3, ZNF594, ZNF197, ARMCX2, EXOC6B, ZNF229, USP46, EGFEM1P, USP45, PBRM1, COPB2, COPG2, TTC23, RTTN, MTATP6P19, EIF2AK4, FREM1, NUP43, RP11-506H20.2, CHN1, NREP, WDR74, COL4A5, NLGN1,
ZNF254, LRP6, H2BC6, KDM1A, ZNF132, CEP170, PCDHGA9, ZNF518B, SNCAIP, ZNF532, WNT2, KIAA0753, ZNF711, PTPRD, DIP2B, FRS2, FGF10, GPSM2, ZMYM1, HGF, WRN, MFAP3, H2BC18, NSD1, ZNF863P,
FXR1, ARHGAP28, SULT1E1, RSPO2, POLR3B, PDE5A, RYK, EIF4A1, CLASP1, SPTAN1, BBS10, TMEM35A, CDK8, RIF1, SOX5, SEPTIN11, PPP2R3A, NUP155, DOCK1, GPR176, ZFR, PDCD11, PREPL, PCDHGA3, HCFC2,
NUP133, CCDC14, RIMBP3C, MTX3, KNL1, CHD8, TWSG1, SF3B1, HDLBP, ZMYM2, UNC5C, MGA, LLGL1, OCA2, ASCC3, COPG1, UBR5, TTC21B, NUP205, ALMS1, MTRNR2L6, DRP2, TRAK2, SEC31A, PIK3R4,
LAMA4, FRMD6, CTA-369K23.1, TPST1, DYNC2H1, XRCC5, ZFTA, B3GALT2, DACT1, SALL2, ADGRA3, IGF2BP2, NRAS, XPO4, CAND2, PRR14L, TRIP12, TSHZ3, PCDH7, LIMA1, ST13P11, RAB23, MRPL30, RPS6KC1, GIGYF2,
ZNF608, TEX22, GPATCH2L, VIM, EVC2, DVL2, PCDHGC5, FAM166AP3, AARS2, AK6P1, SMARCA1, EPG5, GOPC, GPC6, DIDO1, PCDHGA11, BIVM-ERCC5, RASL11B, PRDX3P4, RP11-1236K1.8, LYPD6, H2BC15, TSPYL5, BRD8, TRIO,
AFF4, KIAA1143, SMARCC1, NOP58, PTPRG, PCOLCE, TMEM263, BTRC, RPL6, UBR4, ZNF776, DDX20, TBX5, TM6SF2, SS18L2P1, ZNF678, INSYN2B, NAA30, SND1, PAMR1, ZNF324B, PIK3R2, SKP2, SOCS4, NUDT11

Transcription factor: ZSCAN23 (zinc finger and SCAN domain containing 23)
